microRNA set: mesenchymal stem cell maintenance involved in nephron morphogenesis (GO:0072038)
Species: Mus musculus
Database: miEAA, GO Annotations indirect mature

microRNAs (5):
- mmu-miR-741-3p
- mmu-miR-539-5p
- mmu-miR-340-5p
- mmu-miR-3062-5p
- mmu-miR-142a-5p
